Organism: Homo sapiens
Source: Enrichr library ARCHS4 TFs Coexp
Set type: genes whose expression correlates most with the named gene across public RNA-seq samples
Resource: http://amp.pharm.mssm.edu/archs4

Genes (299):
C1orf116, WNT6, AQP3, FOXP4, RPS10P3, ENDOU, CALML3, PROM2, SLURP1, SACK1G, ARTN, HMGB1P39, SPINT1, RARG, CDC42EP1, PLA2G2F, S100A14, GJB4, EPHA2, MYH14, LAMA5, PNLIPRP3, SPIRE2, LPIN3, KRT16,
DSP, BCAR3, TRPM4, FLNB, RP3-348I23.3, RP11-366I13.3, ALOXE3, KRT80, SPRR2D, DSC3, CDH3, NOTCH3, CDH1, CASP14, PAK4, MPZL2, KRT17, GIPC1, GJB6, PKP1, TFAP2A, SFN, IL17RE, EMP2, BNIPL,
EPN1, DUOXA1, TMEM79, WDR90, CCDC186, KCNK6, TMEM40, GSDMA, CLCA2, LGALS7B, SH3GLB2, CHMP4C, PLXNB2, GTF2IRD1, GRHL2, LAMC2, PRSS8, KPRP, ARHGAP40, SPRR1A, MST1R, IFFO2, ARHGEF34P, SH3RF2, FGFBP1,
SLC52A2, CLDN1, KRT19, FSTL3, PPL, WWC1, ADAM15, CRACR2B, RIPK4, KCTD11, KRT6B, ESRP2, PLCD3, HSPB1, KRT1, STAC2, AGRN, SACK1H, JUP, CERS3, ERBB2, GJB5, RPL13AP7, DSG3, SSH3,
SYT12, BARX2, LCE1C, AB019441.29, NECTIN1, ALS2CL, RHBDF1, TEAD3, HES2, AJUBA, ST14, GCSHP3, PKP3, PTK6, IQANK1, SBSN, CARD10, ARHGEF5, FBLIM1, LAMA3, PPDPF, LY6G6C, CLDN4, LORICRIN, INIP,
CTC-518B2.8, PGLYRP3, RP11-165H4.2, GJB2, IL20RB, PADI1, CD151, KRT14, GRHL3, RP11-159H22.1, BCAR1, RP11-326E7.1, SEMA3F, S100A16, ANXA8, CYP4F22, IRF6, SPRR1B, CNFN, GPR87, PROSER2, ELMO3, LSR, LAMB3, STAP2,
NHSL3, SYT8, CEP19, LTBR, KRT15, CST6, DOCK6, BAIAP2L1, KLK10, SHROOM1, RAPGEFL1, PRSS22, A2ML1, GBP6, CBLC, LAD1, DMWD, CLTB, CEP170B, CHD6, ITPKC, ZNF750, PGLYRP4, PHLDA3, CDC42BPG,
EVPL, OXT, ANXA8L1, KRT6A, TNFRSF25, IVL, PTPRF, SACK1C, LY6D, SCRIB, BCAM, BCL2L14, SLC25A30, ALDH3B2, MAB21L4, FER1L4, ARHGAP23, KLF5, SH2D3A, HR, DMKN, NCOR2, PRSS27, SREBF1, SERINC2,
GRHL1, JAG2, RPL29P33, MAP3K6, MSLNL, ACTN4, ITGB4, EPS8L2, CDSN, NECTIN4, LGALS7, RAB25, NCCRP1, C6orf132, LPAR5, RIN1, IL17RC, NIBAN2, PLCH2, BICDL2, RHOD, MICALL1, PERP, SLC7A5, PLEKHN1,
LCE1B, SERPINB5, TNS4, CC2D1A, ABCA12, SULT2B1, COL17A1, KRT7, EPHB4, ADGRF4, COL7A1, EPHB3, PLEKHH3, LLGL2, UHRF2P1, CCDC120, MYO1C, ITGA3, SCAMP4, RHOV, TGM1, TACSTD2, AHNAK2, CAPN1, BCL9L,
EVPLL, SLC2A4RG, CAPNS2, RNF39, TINAGL1, SHB, EPS8L1, WFDC5, CAMSAP3, IGHVII-44-3, TMPRSS13, TINCR, CRYBG2, KLC3, PPP1R16A, TNRC18, PTGES, PITX1, LDLR, MROH6, KIAA1671, SCEL, RP3-375P9.2, PLEC, MARVELD3,
OVOL1, SCNN1A, FOXN1, SMTN, PLXNB1, PLPP2, SDC1, CAV2, CNOT12, KRT10, CELSR1, TMEM184A, RPL6P25, EPPK1, LYPD3, PPP1R37, GJB3, TMPRSS12, ITPR3, TLCD2, DDR1, RHCG, EPN3, KRT5

Gene list: PPP1R13L human tf ARCHS4 coexpression
